Organism: Mus musculus
Source: Mouse Genome Informatics, Mammalian Phenotype annotations of single-gene genotypes

Genes whose perturbation gives this phenotype (6):
- Oxt (oxytocin): Oxt<tm1Zuk>/Oxt<tm1Zuk> PMID:8876199
- Kalrn (kalirin, RhoGEF kinase): Kalrn<tm2.1Npl>/Kalrn<tm2.1Npl> PMID:23116210
- Gja1 (gap junction protein, alpha 1): Gja1<tm2(Gjb1)Kwi>/Gja1<+> PMID:10996788
- Ptprf (protein tyrosine phosphatase receptor type F): Ptprf<tm1Wjh>/Ptprf<tm1Wjh> PMID:9245518
- Rb1 (RB transcriptional corepressor 1): Rb1<tm1Fad>/Rb1<tm1Fad> PMID:19506017; Rb1<tm2.1Jyjw>/Rb1<tm2.1Jyjw> PMID:19506017
- Oxtr (oxytocin receptor): Oxtr<tm1.2Wsy>/Oxtr<tm1.2Wsy> PMID:18356275

Further genes annotated to more specific terms (3):
Mrtfa Inhbb Foxb1

Phenotype: abnormal milk ejection
anomaly of the milk ejection reflex in response to suckling during lactation
Identifier: MP:0003838
Parent terms: is a abnormal lactation; is a abnormal reflex
Child terms with annotated genes: galactostasis (4)
